Relations of Homo sapiens CHMP2B in curated interaction databases, through Pathway Commons

CHMP2B interacts with ACTB (BioGRID) [PMID 34079125]; ATP5F1C (IntAct/BioGRID/HPRD) [PMID 16169070]; ATP5ME (IntAct/BioGRID) [PMID 30021884]; ATP6AP2 (IntAct/BioGRID) [PMID 26496610]; ATP6V1A (IntAct) [PMID 21674799]; ATP6V1B1 (BioGRID) [PMID 21674799]; BAP1 (BioGRID) [PMID 35446349]; BMI1 (IntAct) [PMID 34316702]; BTF3 (BioGRID) [PMID 33644029]; CADPS (BioGRID) [PMID 35271311]; CCDC6 (BioGRID) [PMID 35384245]; CDH1 (BioGRID) [PMID 25468996]; CENPF (IntAct/HPRD) [PMID 16730941]; CFTR (IntAct) [PMID 35156780]; CGAS (BioGRID) [PMID 30471916]; CHMP1A (BioGRID) [PMID 35831314]; CHMP2A (BioGRID) [PMID 26344197, 35831314]; CHMP3 (IntAct/BioGRID/HPRD) [PMID 16730941, 23051622, 35831314]; CHMP4A (BioGRID) [PMID 35831314]; CHMP4B (IntAct/BioGRID) [PMID 23051622, 26344197, 26496610, 35831314]; CHMP4C (BioGRID) [PMID 35831314]; CHMP5 (BioGRID) [PMID 35831314]; CLTA (BioGRID) [PMID 35271311]; COPS5 (BioGRID) [PMID 31950832]; DPY30 (IntAct/HPRD) [PMID 16730941].
CHMP2B interacts with EGFR (IntAct/BioGRID) [PMID 35384245]; EMD (BioGRID) [PMID 34079125]; ESR2 (BioGRID) [PMID 29509190]; FBXO7 (BioGRID) [PMID 27503909]; FGFR4 (IntAct/BioGRID) [PMID 35384245]; FKBP8 (BioGRID) [PMID 32877691]; FOXA1 (BioGRID) [PMID 30572598]; GOLT1B (IntAct/BioGRID) [PMID 26496610]; HMGN2 (BioGRID) [PMID 35831314]; HSPA1A (BioGRID) [PMID 32687490]; HSPA1B (BioGRID) [PMID 32687490]; HSPA7 (BioGRID) [PMID 32687490]; IFITM1 (BioGRID) [PMID 34709727]; IFITM3 (BioGRID) [PMID 34709727]; IFTAP (IntAct) [PMID 35016035]; INSR (IntAct/BioGRID) [PMID 35384245]; KBTBD4 (BioGRID) [PMID 33417871]; LAMP1 (BioGRID) [PMID 34079125]; LTN1 (IntAct/BioGRID) [PMID 26496610]; MAD2L1 (IntAct/BioGRID) [PMID 26496610]; MALSU1 (IntAct/BioGRID/HPRD) [PMID 16730941]; MYH14 (IntAct/BioGRID) [PMID 26496610]; NAA40 (BioGRID) [PMID 33916271]; NR4A1 (IntAct) [PMID 20195357]; PAFAH1B1 (BioGRID) [PMID 26344197].
CHMP2B interacts with PCM1 (BioGRID) [PMID 35384245]; PHGDH (IntAct/BioGRID/HPRD) [PMID 16730941]; PLEKHA4 (BioGRID) [PMID 31091453]; PLEKHG3 (IntAct/BioGRID) [PMID 32203420]; PNMA1 (IntAct/BioGRID/HPRD) [PMID 16730941]; PRKN (BioGRID) [PMID 35256949]; RAB5C (IntAct/BioGRID) [PMID 26496610]; RAB7A (IntAct/BioGRID) [PMID 26496610]; RET (IntAct/BioGRID) [PMID 35384245]; SEC62 (BioGRID) [PMID 34079125]; SGO1 (IntAct/BioGRID) [PMID 26496610]; SQSTM1 (BioGRID) [PMID 22674379]; STAU1 (BioGRID) [PMID 36232890]; STX7 (BioGRID) [PMID 34079125]; SUV39H2 (BioGRID) [PMID 33961781]; SWSAP1 (IntAct) [PMID 31665741]; TERF2IP (IntAct/BioGRID) [PMID 21044950]; TMEM106B (BioGRID) [PMID 26651479]; TNIP2 (BioGRID) [PMID 27609421]; TOMM70 (IntAct) [PMID 36217030]; TRAF2 (IntAct/BioGRID/HPRD) [PMID 16189514]; TRIM36 (BioGRID) [PMID 34079125]; UBC (IntAct) [PMID 26496610]; USP54 (IntAct/BioGRID) [PMID 19302785]; USP8 (IntAct/BioGRID) [PMID 19302785].
CHMP2B interacts with VHL (IntAct/BioGRID) [PMID 17353931]; VPS4A (IntAct/DIP) [PMID 17928862]; VPS4B (IntAct/DIP) [PMID 17928862]; VTA1 (BioGRID) [PMID 33961781]; XPO1 (BioGRID) [PMID 26673895]; ZBTB2 (BioGRID) [PMID 33961781]; ZRANB1 (BioGRID) [PMID 35944360].
CHMP2B is in a complex with CHMP1A (IntAct/CORUM) [PMID 14519844, 14681455, 24034610, 24456136, 25150593, 26775243]; CHMP1B (IntAct/CORUM) [PMID 14519844, 14681455, 24034610, 24456136, 25150593, 26775243]; CHMP2A (IntAct/CORUM) [PMID 14519844, 14681455, 24034610, 24456136, 25150593, 26775243]; CHMP3 (IntAct/CORUM) [PMID 14519844, 14681455, 24034610, 24456136, 25150593, 26775243]; CHMP4A (IntAct/CORUM) [PMID 14519844, 14681455, 24034610, 24456136, 25150593, 26775243]; CHMP4B (IntAct/CORUM) [PMID 14519844, 14681455, 24034610, 24456136, 25150593, 26775243]; CHMP4C (IntAct/CORUM) [PMID 14519844, 14681455, 24034610, 24456136, 25150593, 26775243]; CHMP5 (IntAct/CORUM) [PMID 14519844, 14681455, 24034610, 24456136, 25150593, 26775243]; CHMP6 (IntAct/CORUM) [PMID 14519844, 14681455, 24034610, 24456136, 25150593, 26775243]; CHMP7 (IntAct) [PMID 14681455, 24034610, 24456136, 25150593, 26775243].